GO term: pheromone response MAPK cascade
Species: Candida tropicalis MYA-3404
Database: Gene Ontology annotations
Description: A MAPK cascade containing at least the Fus3 MAP kinase. It starts with the activation of Ste20, a MAP4K, which activates Ste11, a MAP3K, which in turn activate Ste7, a MAP2K, which activates Fus3. The kinases in each tier phosphorylate and activate the kinases in the downstream tier. This MAPK cascade is triggered by a pheromone activating its G protein-coupled receptor, and results in cellular responses that lead to conjugation with cellular fusion.
Identifier: GO:0071507
Synonyms: conjugation with cellular fusion, MAPKKK cascade; MAPK cascade involved in conjugation with cellular fusion; MAPKKK cascade involved in conjugation with cellular fusion
Parent terms: is a MAPK cascade; part of conjugation with cellular fusion
Aspect: biological process
Evidence codes: IEA electronic annotation

Genes annotated directly: acts upstream of or within, IEA (6):
CAG1, FAR1, HST7, STE18, STE2, STE4
